Organism: Macaca mulatta
Source: Gene Ontology annotations
Aspect: biological process
Evidence codes: IEA electronic annotation

Genes annotated directly: involved in, IEA (4):
- AZU1 (azurocidin 1)
- MPO (myeloperoxidase)
- PCYOX1L (prenylcysteine oxidase 1 like)
- ELANE (elastase, neutrophil expressed)

Further genes annotated to more specific terms (3):
- DAO (D-amino acid oxidase)
- F2 (coagulation factor II, thrombin)
- TREM1 (triggering receptor expressed on myeloid cells 1)

GO term: neutrophil-mediated killing of bacterium
The directed killing of a bacterium by a neutrophil.
Identifier: GO:0070944
Synonyms: neutrophil mediated killing of bacterium
Parent terms: is a neutrophil-mediated killing of symbiont cell; part of defense response to bacterium
Child terms with annotated genes: neutrophil-mediated killing of gram-negative bacterium (4)
